Term: umbilical artery
Species: Homo sapiens
Database: TISSUES (Jensen lab), knowledge channel; confidence from 1 to 5
Description: Either of a pair of arteries that arise from the hypogastric arteries of the mammalian fetus and pass through the umbilical cord to the placenta to which they carry the deoxygenated blood from the fetus.
Identifier: BTO:0000841
Parent terms: is a artery; part of umbilical cord
Aspect: BrendaTissueOBO

Genes annotated directly (3):
- FGF5 (fibroblast growth factor 5): confidence 4, UniProtKB-RC
- MYL9 (myosin light chain 9): confidence 4, UniProtKB-RC
- SPRY4 (sprouty RTK signaling antagonist 4): confidence 4, UniProtKB-RC
